Gene list: Auditory perceptual disorder
Species: Homo sapiens
Database: Enrichr library Rare Diseases GeneRIF ARCHS4 Predictions
Set type: genes associated with a disease
Resource: https://www.ncbi.nlm.nih.gov/gene/about-generif

Genes (200):
ABAT, ABCC6, ABCC6P1, ABI2, AC073065.3, AC073135.8, ACBD7, ADAD1, ADGRL3, AKAP6, AP005901.1, AP006285.1, AP006285.2, AP3B2, AP4S1, ARHGEF9, ARL3, AS3MT, ASPA, ASS1P5, ATCAY, ATP6AP1L, AWAT1, C18orf32, C2orf81,
CA5A, CAMTA1, CCDC122, CCDC144A, CCDC144CP, CCDC27, CCDC30, CCNB3P1, CDC42EP3P1, CDKL5, CELF4, CEP78, CFAP69, CFAP97D1, CHST6, CICP19, CICP6, CKBP1, CLASP2, CNGA1, COX4I1P1, CSRNP3, CTNNA2, CTNND2, DCLK2,
DDX50P1, DISP2, DPYSL5, DRAXIN, DUXAP1, EFCAB11, EFCAB3, FAM227A, FAM228B, FBXO47, FBXW12, FEZ1, FOXL2NB, FRRS1L, FZD3, GABRA6, GAP43, GCNT2P1, GNRHR2, GPR137C, GSDMA, GTF2IP1, HAP1, HCAR1, HERC2P5,
HERC2P8, IFT81, INTU, IRAK1BP1, JAKMIP2, KCTD19, KIF21A, KIF3A, LINC02210, LSAMP, MAGED4B, MAGI2, MAN1A2P1, MAP1B, MAP2, MARK2P8, MAST1, MCF2L2, MMP20, MORN4, NCAM1, NEXMIF, NIM1K, NMNAT1, NOPCHAP1,
NOVA1, NPAS3, NPFFR1, NREP, NTRK3, NUGGC, OFD1P17, OLA1P2, OLA1P3, OPHN1, OPN5, ORC4, OTX2, PAAF1, PCDHA4, PDE6A, PDZD7, PIWIL2, PKD1L2, POU3F3, PPP1R8P1, PPP5D1P, PSPN, RBM17P2, RGMA,
RGS12, RILPL1, RNFT2, RP11-1148O4.1, RP11-298A10.1, RP11-307A17.2, RP11-420J11.1, RP11-455G16.1, RP11-487I5.4, RP11-551L14.4, RP11-570L14.1, RP11-641C17.4, RP11-648O15.1, RP11-747H7.1, RP3-403A15.5, RP4-738P11.4, RP5-1000K24.2, RPS6KA5, RUFY3, SBK1, SCD5, SCN3B, SCRG1, SHISA9, SLC25A16,
SLC26A5, SLC27A5, SLC35E3, SLC4A5, SLC9A4, SPATA6L, SPC25, SPINK9, SRGAP3, SRRM4, SSX6P, STOX2, SVOP, TCF23, TMCC3, TMEM192, TMEM213, TMPRSS7, TMSB15A, TOGARAM2, TPRXL, TSLIG3C, TUBA1A, TUBB2B, TUBB8P1,
TYRO3, UNC13C, VAX1, VWC2, WEE2, XKR4, XKR9, YWHAQP5, ZBTB8A, ZBTB8B, ZKSCAN3, ZNF382, ZNF445, ZNF471, ZNF506, ZNF519, ZNF554, ZNF562, ZNF713, ZNF716, ZNF793, ZNF821, ZNF891, ZNF969P, ZSCAN22
